Organism: Homo sapiens
Source: Orphanet rare diseases and associated genes

Associated genes (1):
- OAT (ornithine aminotransferase): disease-causing germline mutation(s), PMID:23076989

Disease: Gyrate atrophy of choroid and retina
Gyrate atrophy of the choroid and retina (GACR) is a very rare, inherited retinal dystrophy, characterized by progressive chorioretinal atrophy, myopia and early cataract.
Identifier: ORPHA:414
Parent terms: is a Disorder of ornithine metabolism; is a Neurometabolic disease; is a Rare hereditary metabolic disease with peripheral neuropathy; is a Metabolic disease with cataract; is a Rare genetic isolated progressive predominantly chorioretinal disorder; is a Rare isolated progressive predominantly chorioretinal disorder
